Organism: Mus musculus
Source: Gene Ontology annotations
Aspect: molecular function
Evidence codes: IBA biological aspect of ancestor; IDA direct assay; IEA electronic annotation; ISO sequence orthology; ISS sequence or structural similarity

Genes annotated directly (6):
- Rnf146 (ring finger protein 146): enables, IEA; ISS; IBA; ISO
- Xrcc1 (X-ray repair complementing 1): enables, IEA; ISO
- Aplf (aprataxin and PNKP like factor): enables, ISS; IEA; ISO
- Hpf1 (histone PARylation factor 1): enables, IBA
- Parp2 (poly (ADP-ribose) polymerase family, member 2): enables, IEA; ISO
- Aifm1 (apoptosis-inducing factor, mitochondrion-associated 1): enables, IDA PMID:21467298

GO term: poly-ADP-D-ribose binding
Binding to polymeric ADP-D-ribose, a polymer that is composed of poly-ADP-D-ribose units linked through 1,2-glycosidic bonds at the ribose ring.
Identifier: GO:0072572
Synonyms: pADPr binding
Parent terms: is a carbohydrate derivative binding
